# regulation of mismatch repair

Organism: Mus musculus
Source: Gene Ontology annotations
Aspect: biological process
Evidence codes: ISO sequence orthology

Any process that modulates the frequency, rate or extent of mismatch repair.

Genes annotated directly (1):
- Axin2 (axin 2): involved in, ISO

Further genes annotated to more specific terms (3):
Hmgb1, Hdac10, Prkcg

Identifier: GO:0032423
Parent terms: is a regulation of DNA repair
Regulates: regulates mismatch repair
Child terms with annotated genes: positive regulation of mismatch repair (3)
